# GO0042641 actomyosin

Organism: Homo sapiens
Source: miEAA, miRWalk GO mature

microRNAs (24):
hsa-let-7c-5p hsa-miR-1-3p hsa-miR-106b-5p hsa-miR-149-5p hsa-miR-155-5p hsa-miR-181a-5p hsa-miR-181b-5p hsa-miR-186-5p hsa-miR-18a-3p hsa-miR-192-5p hsa-miR-193b-3p hsa-miR-19a-3p hsa-miR-19b-3p hsa-miR-215-5p hsa-miR-222-3p hsa-miR-25-3p hsa-miR-26b-5p hsa-miR-32-5p hsa-miR-335-5p hsa-miR-615-3p hsa-miR-877-3p hsa-miR-92a-3p hsa-miR-93-5p hsa-miR-98-5p
